Organism: Caenorhabditis elegans
Source: Gene Ontology annotations
Aspect: biological process
Evidence codes: IBA biological aspect of ancestor; IMP mutant phenotype

Genes annotated directly (4):
- R02C2.1 (Protein kinase domain-containing protein): involved in, IBA
- T16G1.9 (EIF3k): involved in, IBA
- mtm-6 (Phosphatidylinositol-3,5-bisphosphate 3-phosphatase MTMR6;phosphatidylinositol-3,5-bisphosphate 3-phosphatase): involved in, IMP PMID:21076391
- cacn-1 (Splicing factor Cactin): involved in, IMP PMID:24999833

Further genes annotated to more specific terms (41):
Y43F8B.2 frk-1 gsk-3 nphp-4 bed-2 cst-1 ubr-5 C05G5.5 K09C6.7 F45F2.10 eel-1 vha-20 cyy-1 C06A12.3 M18.6 plr-1 pry-1 csnk-1 lelo-1 C28A5.6 K09C6.2 otub-4 mig-14 sul-1 axl-1
mig-21 kin-20 T14B4.3 cdc-7 unc-4 gskl-1 K09C6.8 gid-8 cst-2 apr-1 C03H12.1 frm-10 unc-37 kin-19 C44H4.6 gpn-1

GO term: regulation of Wnt signaling pathway
Any process that modulates the frequency, rate or extent of the activity of the Wnt signal transduction pathway.
Identifier: GO:0030111
Synonyms: regulation of frizzled signaling pathway; regulation of frizzled signalling pathway; regulation of Wnt receptor signaling pathway; regulation of Wnt receptor signalling pathway; regulation of Wnt-activated signaling pathway
Parent terms: is a regulation of signal transduction
Regulates: regulates Wnt signaling pathway
Child terms with annotated genes: positive regulation of Wnt signaling pathway (19); negative regulation of Wnt signaling pathway (18); regulation of canonical Wnt signaling pathway (32)
